MHH-ES-1
Homo sapiens, Harmonizome dataset Sanger Dependency Map Cancer Cell Line Proteomics

cell line derived from Ewing's Sarcoma Metastasis (Cell Model Passports, SIDM00386)

Link: https://cellmodelpassports.sanger.ac.uk/passports/SIDM00386
Set type: cell line
Association: gene-cell line associations by differential expression of genes across cell lines
Measurement: protein expression by mass spectrometry

Higher abundance (99):
- AAMDC (adipogenesis associated Mth938 domain containing)
- AASS (aminoadipate-semialdehyde synthase)
- AGFG1 (ArfGAP with FG repeats 1)
- ATIC (5-aminoimidazole-4-carboxamide ribonucleotide formyltransferase/IMP cyclohydrolase)
- ATXN10 (ataxin 10)
- CAB39 (calcium binding protein 39)
- CASP7 (caspase 7)
- CBR3 (carbonyl reductase 3)
- CCDC12 (coiled-coil domain containing 12)
- CCT6B (chaperonin containing TCP1 subunit 6B)
- CD300E (CD300e molecule)
- CHD3 (chromodomain helicase DNA binding protein 3)
- CHRAC1 (chromatin accessibility complex subunit 1)
- CLIC4 (CLIC family member 4)
- CLNS1A (chloride nucleotide-sensitive channel 1A)
- CRK (CRK proto-oncogene, adaptor protein)
- CSRP1 (cysteine and glycine rich protein 1)
- CTDSPL2 (CTD small phosphatase like 2)
- DDX19A (DEAD-box helicase 19A)
- DNM1L (dynamin 1L)
- DYNC1I2 (dynein cytoplasmic 1 intermediate chain 2)
- DYNC1LI2 (dynein cytoplasmic 1 light intermediate chain 2)
- EEF1B2 (eukaryotic translation elongation factor 1 beta 2)
- EFNB1 (ephrin B1)
- EPB41 (erythrocyte membrane protein band 4.1)
- FDX1 (ferredoxin 1)
- FUS (FUS DNA/RNA binding protein)
- G3BP2 (G3BP stress granule assembly factor 2)
- GGPS1 (geranylgeranyl diphosphate synthase 1)
- GLG1 (golgi glycoprotein 1)
- HAT1 (histone acetyltransferase 1)
- IPO9 (importin 9)
- ISG15 (ISG15 ubiquitin like modifier)
- KIAA1143 (KIAA1143)
- KIF13B (kinesin family member 13B)
- KIF1B (kinesin family member 1B)
- KIF2C (kinesin family member 2C)
- KLHL40 (kelch like family member 40)
- KPNA7 (karyopherin subunit alpha 7)
- KPNB1 (karyopherin subunit beta 1)
- LOC105369582
- LOC105376613 (uncharacterized LOC105376613)
- LOC646034
- LUC7L (LUC7 like)
- MAPT (microtubule associated protein tau)
- MMP3 (matrix metallopeptidase 3)
- MMS19 (MMS19 cytosolic iron-sulfur assembly component)
- MTX3 (metaxin 3)
- NDE1 (nudE neurodevelopment protein 1)
- NUDCD1 (NudC domain containing 1)
- PAPSS1 (3'-phosphoadenosine 5'-phosphosulfate synthase 1)
- PCBP2 (poly(rC) binding protein 2)
- PCBP3 (poly(rC) binding protein 3)
- PHACTR4 (phosphatase and actin regulator 4)
- PHF6 (PHD finger protein 6)
- PHGDH (phosphoglycerate dehydrogenase)
- PHPT1 (phosphohistidine phosphatase 1)
- PIN1 (peptidylprolyl cis/trans isomerase, NIMA-interacting 1)
- PNO1 (partner of NOB1 homolog)
- POU6F2 (POU class 6 homeobox 2)
- PPP1R12A (protein phosphatase 1 regulatory subunit 12A)
- PPP6R3 (protein phosphatase 6 regulatory subunit 3)
- PREX1 (phosphatidylinositol-3,4,5-trisphosphate dependent Rac exchange factor 1)
- PRR3 (proline rich 3)
- PRRC2A (proline rich coiled-coil 2A)
- PRRC2C (proline rich coiled-coil 2C)
- PSAT1 (phosphoserine aminotransferase 1)
- RABIF (RAB interacting factor)
- RABL6 (RAB, member RAS oncogene family like 6)
- RAD51AP1 (RAD51 associated protein 1)
- RDX (radixin)
- RIF1 (replication timing regulatory factor 1)
- RREB1 (ras responsive element binding protein 1)
- SCAF1 (SR-related CTD associated factor 1)
- SEC24B (SEC24 homolog B, COPII component)
- SMC2 (structural maintenance of chromosomes 2)
- SMNDC1 (survival motor neuron domain containing 1)
- SNX18 (sorting nexin 18)
- SORD (sorbitol dehydrogenase)
- SPATA16 (spermatogenesis associated 16)
- SPIN1 (spindlin 1)
- STMN2 (stathmin 2)
- SUMO1 (small ubiquitin like modifier 1)
- SZRD1 (SUZ RNA binding domain containing 1)
- TECPR2 (tectonin beta-propeller repeat containing 2)
- TIPE3 (TNF alpha induced protein 8 like 3)
- TMA16 (translation machinery associated 16 homolog)
- TRBV7-1 (T cell receptor beta variable 7-1 (non-functional))
- TRIM25 (tripartite motif containing 25)
- UBE2V2 (ubiquitin conjugating enzyme E2 V2)
- UBL7 (ubiquitin like 7)
- UCHL5 (ubiquitin C-terminal hydrolase L5)
- USP15 (ubiquitin specific peptidase 15)
- VEZF1 (vascular endothelial zinc finger 1)
- WAS (WASP actin nucleation promoting factor)
- WDR47 (WD repeat domain 47)
- YWHAE (tyrosine 3-monooxygenase/tryptophan 5-monooxygenase activation protein epsilon)
- ZC3H13 (zinc finger CCCH-type containing 13)
- ZPR1 (ZPR1 zinc finger)

Lower abundance (98):
NDUFV3, ECI1, ZMAT2, TMEM65, EDN3, SEC23IP, GYG1, MTIF2, CMC1, C9orf40, SLC30A7, CD46, ABHD12, GOSR1, ARPC1B, TARS2, ATAD1, NDUFC2, NCSTN, COX7A2L, SLC34A2, HGFAC, PIGK, FSD1, NDUFAF3,
SCEL, NUP205, KIF20B, VKORC1L1, SNIP1, CCDC175, ITPR3, CLTCL1, AMOTL2, VDAC1, SEC11A, ABHD10, PTPMT1, CNTLN, MAGT1, TM9SF3, PSMG3, RAD21, ARL6IP5, CNP, ETFDH, GRP, PDPR, COL4A1, ADGB,
NGDN, ARL8A, STRBP, UQCRFS1, SLC35F6, SLTM, NOP9, RRP9, MED24, EIF4ENIF1, SIGMAR1, DCTD, ZHX2, MAD2L2, BCKDK, MAP2, MIR513A1, SEL1L, ITGA6, RCCD1, LVRN, RPL36AL, TIMM10B, LYAR, ATP6V0A1,
C1orf159, PPP4C, POLDIP2, ALG1, BET1, LARS2, EBAG9, RAB5C, WDR3, LCP2, ERGIC3, TRIM2, DNAJB11, FAM8A1, SPCS2, FAM117B, MIPEP, NFIX, SIAE, PTGFRN, POLR1E, HOXD3, FASTKD4
